Gene set: hsa-miR-3192
Species: Homo sapiens
Database: Harmonizome dataset TargetScan Predicted Conserved microRNA Targets
Link: http://www.targetscan.org/cgi-bin/targetscan/vert_70/targetscan.cgi?mirg=hsa-miR-3192
Set type: microRNA
Association: target gene-microRNA associations predicted using conserved miRNA seed sequences
Measurement: association by computational motif search

Genes (353):
GRPEL2, ZNF605, UTP25, DCBLD2, MEAK7, PHLPP2, RBMS2, SNRNP27, FGFR1OP2, TIMM23, CXCL12, COQ5, GAB1, FNDC4, LRRTM1, CNTD1, FAM120C, MDC1, DENND11, BTG1, KATNIP, EDA, YIPF6, SNAI1, STX1B,
KIRREL1, TREML2, TCF7L1, RARG, ABI2, NLGN3, PIM2, CPD, RNPEPL1, GAL3ST3, TUFT1, PRKAG3, UCP3, OSR1, CRHR1, RALGAPB, MSN, FNDC10, LSM10, CD34, CLIP3, UBAP2, COPZ2, SHANK3, PPT2,
TNFRSF12A, CDC25A, ZNF384, CBX5, KHDRBS1, RCC1, EFNB1, SPNS1, KLHL30, SAC3D1, KIF21B, RNF8, PSENEN, DNAJA4, ZHX2, NPTXR, GRM5, CHRNA2, LURAP1, EHMT2, KCNK15, BTF3L4, SMYD4, TBL1XR1, GPAT4,
MBOAT7, MCAM, DAPK2, DCUN1D4, PRELP, XRRA1, AP3S1, ZBTB4, INO80, CXCR5, SH3TC2, OCLN, BCL9, KCNA6, KLHL29, MTCL2, PROSER2, ADARB2, SPTLC3, EXD2, PBX1, GATA2, PCDH1, CALCR, DNAJC30,
AAMP, ABR, SETD1B, ANGPTL2, OSBPL3, GGT7, NCAM2, RPL22, TM9SF4, NDEL1, DNAJC11, CALCOCO2, SLC38A1, RPS6KA3, RRAS, FIGNL2, REM2, CADM3, MTURN, COG5, NAV1, CCDC178, DHX57, FATE1, ST3GAL4,
KIF3B, KCNMA1, CHMP7, ELK1, MATCAP1, SYNGAP1, FGF1, UBXN2B, FMO1, PRDM6, SLC5A3, DERL1, KCNAB2, CLIC5, CNBP, KCNK3, IKZF4, SOX10, RNF185, FLYWCH1, TRIM13, PANK1, MTCH2, FNDC5, LINC01587,
APLP1, TBX2, NMNAT2, NTN1, PALM, LRRC59, RAVER2, KRT71, RALGPS2, DGKG, CORO1C, BAHD1, VPS26C, CCL25, CNGB1, APC2, CDH3, C2orf72, RAB3GAP1, C2CD2L, TDRKH, GLG1, RASGRF1, TIMM17B, ESRRA,
MAP3K14, ARB2A, GCN1, MAFF, FAM53B, KDM5C, ARFIP2, MYCL, NUMA1, METAP1, CCR7, FHDC1, PEG10, LINC01600, AGFG2, ZNF641, PPP1R9B, AHDC1, EDN3, SUSD5, TFCP2L1, MAPK8IP3, CALN1, GIT1, MICOS10-NBL1,
NBL1, KDR, GGA2, MTX3, FOXN1, CNTFR, ZNF512B, CASC3, PNOC, BCAM, TSPAN33, DNAJB2, ATP5MF-PTCD1, TMEM130, CHST3, STIM1, PTCD1, CELSR2, WDTC1, VTI1A, NT5DC3, SLC2A1, TIMM50, COXFA4L2, TYW5,
LDLRAP1, FIMP1, TTBK1, SLC35A2, MAP1B, NEUROG2, KIF17, ZDHHC9, FKBP5, LSMEM2, HES2, SREBF1, CD8A, BCL9L, PDXP, ASIC4, PRKACA, TRAM2, BUB3, ZNF76, AGAP2, FBXW7, NTNG2, WDR72, CHRM1,
STMN4, SRRM3, MLEC, PLXNA2, GOSR2, SLC35A4, MACROD1, PARVA, TRIM62, EIF4EBP2, PPM1D, ERF, ASPNAT, ATF7, PPP1R18, SLCO2A1, KCNK10, TADA2B, PCNX3, ZCCHC14, CELF3, TINAGL1, SYNGR1, ANK1, DCX,
FBXO10, BCL7A, BNC2, DAGLA, ZNF282, MLLT6, ATP1B2, SRF, GDI1, UBA6, MAPK4, C22orf46P, BSN, TNS1, SHE, EMX1, PSD4, MEGF9, TSC22D3, ELAPOR2, LINC03040, SYT11, SBK1, ABHD2, LZTR1,
KCMF1, MED1, SYS1, TNRC6B, ZNF385A, NAA50, ZNF710, CLYBL, LMX1B, SHISA7, TBKBP1, FCHSD1, CACNG8, PGM3, UBN2, HEYL, CNTN2, SLC35D1, C19orf47, IGF2BP1, ZFTA, UNC13A, SYNPO2, RUNX1T1, ORAI2,
PGR, MAVS, RNF222, FAM131B, SLC8A2, ZBTB39, ATG7, KCNN3, UCK2, NOL4L, DNAL1, DUSP3, RAB3D, DUSP4, EYA3, GDF11, MAPT, CEMIP, SOX12, PTPN14, SDC3, LOC100130705, PTGIS, AMER1, SYT2,
LIF, CYB561D1, SHROOM3
